Disease: pseudohypoaldosteronism
Species: Xenopus tropicalis
Database: Alliance of Genome Resources disease annotations
Description: A heterogeneous group of disorders characterized by renal electrolyte transport dysfunctions. Congenital forms are rare autosomal disorders characterized by neonatal hypertension, HYPERKALEMIA, increased RENIN activity and ALDOSTERONE concentration. The Type I features HYPERKALEMIA with sodium wasting; Type II, HYPERKALEMIA without sodium wasting. Pseudohypoaldosteronism can be the result of a defective renal electrolyte transport protein or acquired after KIDNEY TRANSPLANTATION.
Identifier: DOID:4479
Synonyms: familial hyperpotassemia and hypertension; Familial Hypertensive Hyperkalemia; Familial Hypertensive Hyperkalemias; Pseudohypoaldosteronisms
Parent terms: is a renal tubular transport disease
Child terms with annotated genes: autosomal recessive pseudohypoaldosteronism type 1 (2); autosomal dominant pseudohypoaldosteronism type 1 (1)
Evidence codes: IEA electronic annotation

Associated genes (10):
- stk39 (serine/threonine kinase 39): implicated via orthology, IEA based on Stk39 (Mmu)
- scnn1b (sodium channel, non voltage gated 1 beta subunit): implicated via orthology, IEA based on SCNN1B (Hsa)
- cul3 (cullin 3): implicated via orthology, IEA based on CUL3 (Hsa), Cul3 (Mmu)
- scnn1g (sodium channel, non voltage gated 1 gamma subunit): implicated via orthology, IEA based on SCNN1G (Hsa)
- scnn1a (sodium channel, non voltage gated 1 alpha subunit): implicated via orthology, IEA based on SCNN1A (Hsa)
- nr3c2 (nuclear receptor subfamily 3 group C member 2): implicated via orthology, IEA based on NR3C2 (Hsa)
- wnk2 (WNK lysine deficient protein kinase 2): implicated via orthology, IEA based on Wnk (Dme), wnk-1 (Cel)
- wnk1 (WNK lysine deficient protein kinase 1): implicated via orthology, IEA based on WNK1 (Hsa), Wnk (Dme), wnk-1 (Cel)
- wnk4 (WNK lysine deficient protein kinase 4): implicated via orthology, IEA based on WNK4 (Hsa), Wnk (Dme), Wnk4 (Mmu), wnk-1 (Cel)
- wnk3 (WNK lysine deficient protein kinase 3): implicated via orthology, IEA based on Wnk (Dme), wnk-1 (Cel)
